Organism: Homo sapiens
Source: Enrichr library Rummagene transcription factors
Set type: gene sets mined from supplementary tables of open-access papers
Resource: https://rummagene.com/

Genes (10):
- CCN4 (cellular communication network factor 4)
- STC1 (stanniocalcin 1)
- TGFBR3 (transforming growth factor beta receptor 3)
- TMEM164 (transmembrane protein 164)
- TNFAIP6 (TNF alpha induced protein 6)
- TNFRSF11B (TNF receptor superfamily member 11b)
- TRIB2 (tribbles pseudokinase 2)
- TSC22D3 (TSC22 domain family member 3)
- ZBTB16 (zinc finger and BTB domain containing 16)
- ZNF189 (zinc finger protein 189)

Gene set: PMC3686578-1471-2105-14-178.pdf-1-SOX9 SOX9
Study: PMC3686578
